Organism: Canis lupus familiaris
Source: Gene Ontology annotations
Aspect: biological process
Evidence codes: IBA biological aspect of ancestor; IEA electronic annotation

Genes annotated directly (3):
- BMP7 (bone morphogenetic protein 7): involved in, IEA
- MYL7 (myosin light chain 7): involved in, IBA
- NDUFV2 (NADH:ubiquinone oxidoreductase core subunit V2): involved in, IEA

Genes annotated directly: involved in, IBA; IEA (5):
TTN, SGCD, SGCZ, SGCG, GATA5

Further genes annotated to more specific terms (65):
ACTN2, ACVR1, ALPK2, ALPK3, ANKRD1, ASB2, BMP10, BMP4, BMPR1A, CSRP3, DIPK2A, DLL4, DSG2, DSP, EDNRA, ENG, FHL2, FHOD3, FOXH1, GATA6, GREM1, HAND1, HEY2, IRX3, ISL1,
KDM6B, LRRC10, MAML1, MED1, MESP1, MYBPC3, MYH11, MYL2, MYL3, MYLK2, MYLK3, MYOCD, NEB, NEBL, NKX2-6, NOG, NOTCH1, NRAP, PDGFRA, PDGFRB, PKP2, PLEC, POU4F1, PRICKLE1, PROX1,
S1PR1, SHOX2, SIK1, SMAD4, SMAD7, TBX20, TBX5, TCAP, TGFB1, TGFB2, TNNC1, TNNT2, WNT3A, ZFPM1, ZFPM2

GO term: cardiac muscle tissue development
The process whose specific outcome is the progression of cardiac muscle over time, from its formation to the mature structure.
Identifier: GO:0048738
Synonyms: heart muscle development
Parent terms: is a striated muscle tissue development; part of heart development
Child terms with annotated genes: cardiac conduction system development (10); atrioventricular node development (4); atrial cardiac muscle tissue development (10); ventricular cardiac muscle tissue development (28); cardiac muscle cell differentiation (37); cardiac muscle tissue morphogenesis (32); cardiac muscle tissue growth (5)
